Organism: Homo sapiens
Source: Enrichr library HMDB Metabolites
Set type: enzymes and proteins linked to a metabolite
Resource: http://www.hmdb.ca/downloads

Genes (24):
- CYP19A1 (cytochrome P450 family 19 subfamily A member 1)
- CYP1A1 (cytochrome P450 family 1 subfamily A member 1)
- CYP1A2 (cytochrome P450 family 1 subfamily A member 2)
- CYP1B1 (cytochrome P450 family 1 subfamily B member 1)
- CYP2A13 (cytochrome P450 family 2 subfamily A member 13)
- CYP2A6 (cytochrome P450 family 2 subfamily A member 6)
- CYP2A7 (cytochrome P450 family 2 subfamily A member 7)
- CYP2B6 (cytochrome P450 family 2 subfamily B member 6)
- CYP2C19 (cytochrome P450 family 2 subfamily C member 19)
- CYP2C8 (cytochrome P450 family 2 subfamily C member 8)
- CYP2C9 (cytochrome P450 family 2 subfamily C member 9)
- CYP2D6 (cytochrome P450 family 2 subfamily D member 6 (gene/pseudogene))
- CYP2E1 (cytochrome P450 family 2 subfamily E member 1)
- CYP2F1 (cytochrome P450 family 2 subfamily F member 1)
- CYP2J2 (cytochrome P450 family 2 subfamily J member 2)
- CYP2S1 (cytochrome P450 family 2 subfamily S member 1)
- CYP3A4 (cytochrome P450 family 3 subfamily A member 4)
- CYP3A43 (cytochrome P450 family 3 subfamily A member 43)
- CYP3A5 (cytochrome P450 family 3 subfamily A member 5)
- CYP3A7 (cytochrome P450 family 3 subfamily A member 7)
- CYP4B1 (cytochrome P450 family 4 subfamily B member 1)
- CYP4X1 (cytochrome P450 family 4 subfamily X member 1)
- CYP4Z1 (cytochrome P450 family 4 subfamily Z member 1)
- EPHX2 (epoxide hydrolase 2)

Gene set: 11,12-EET (HMDB04673)
